Transcription factor: IKZF5 (IKAROS family zinc finger 5)
Species: Homo sapiens
Database: ChEA3 tissue library, cervix
Content: genes co-expressed with the factor in samples of this tissue

Co-expressed genes (300):
MICU2, GMCL1, PGBD1, LDAH, GORAB, RBM45, RLIG1, CEP290, SYNJ1, OSCP1, MBIP, ZBTB21, TRMT10A, ZNF92, EML5, DNAJC25, ANKRD46, MFSD8, SLC36A4, BRCC3, TOPORS, UBXN4, YTHDC1, SMN1, C10orf88,
CMTR2, HSDL1, KRCC1, LYSMD3, TRAPPC6B, FKBP14, RASSF9, KIF3A, RNF38, HCFC2, NMRK1, RIDA, RNF146, IFT74, PCDH15, AC006978.6, RFXAP, RBM17, PPIG, URI1, UBA3, HMGN1, NEMF, ZBTB1, ERGIC2,
QKI, MINDY3, SS18, PAK1IP1, PDCD6IPP1, GXYLT1, PPP3CB, PPM1A, TASP1, PRPF40A, EEF1A1P8, SNRNP27, TXNDC16, HNRNPCP1, ARL5A, ABHD17B, PDS5B, UPF2, PRPF39, METTL4, MTNAP1, SPATA7, TIA1, BCLAF1, CH507-9B2.9,
VAMP4, FAR1, SOCS4, UBA5, RDH14, CYP2R1, SP3, ZNF449, SH3GLB1, EEF1AKMT2, SPART, HDAC2, AP5M1, CCAR1, CD164, CEBPZ, NSMCE3, RRM2B, ACYP1, TBC1D3I, TMEM121B, PBX3, WDSUB1, BBS10, MTERF3,
DPY30, MIOS, SP4, EBAG9, TCEAL1, FHIP2A, RWDD3, TAGLN2P1, MORF4L1, RP11-432B6.3, AC009950.1, FSBP, RBM25, ZHX1, NDUFAF7, CSGALNACT2, ISCA1P1, COIL, RP5-966M1.7, HNRNPR, RP11-305M3.2, DORIP1, GOLT1B, MIER3, MSANTD4,
ISCU, TMEM255A, UTP14C, CRYZ, RP11-162G10.1, SCFD1, PCNP, RYK, TRIQK, UFL1, UMAD1, AC008565.1, REXO2, SOS1, VCPKMT, CRYGS, PCMTD1, AP1AR, CCDC112, SPRED1, ANAPC4, FABP4, DTHD1, LHFPL2, EFCAB7,
AGL, TMEM117, CAAP1, IGSF11, RP11-364M6.1, M6PR, BRD7, CBX3, TMA16, ZBTB33, NFYB, S100A7A, TLK2P1, NPTN, NOXRED1, WDCP, RP11-686D22.3, IGIP, SMARCE1, HSP90AA5P, RP11-621K7.1, ZNF443, IL22, GAS2L3, MBLAC2,
HNRNPH3, UFM1, PITPNB, GLMN, PABIR1, KTN1, ZNF33B, BRWD3, GEMIN2, HEPACAM2, MAP3K4, RP11-228M15.1, MTND4LP30, GABPA, TRBC1, ABHD13, C1GALT1, COP1, IQCF1, MARCHF7, PIGF, ACTN2, TRIM23, MAP3K7, FBXO11,
DYNLT3, ZNF812P, R3HCC1L, BMS1P16, BUB3, ZNF12, RPAP3, ZNF146, FBXO34, CCDC126, SRPK2, TMED5, AGK, LAIR2, ZNF815P, TLDC2, IL2, JRKL, TRAM1, RPL12P25, STX2, RPL5P4, RPS6KC1, WDR47, ST13P18,
RP11-397E7.4, CDC37L1, MSANTD2, TBX19, IFT88, NCK1, MANEA, SMC6, CSNK1G3, STAG1, ELOCP19, DSTNP1, PTS, CRLS1, FAM185A, CA1, DPRXP4, PDIK1L, ABITRAM, TESMIN, BBS12, RP11-476B13.2, NCBP2, RPS17P2, ZNF189,
MTND6P9, SOCS5, AC010492.2, CDK17, DCAF6, RHEB, RPL21P112, MRPL50, TBCEL, TMEM243, ZNF326, NR2C1, RCBTB1, ZBTB49, PKD2L1, AKR1B10P2, IFT54, NRBF2P4, RPS26P35, SNX1, GPATCH11, NFYA, C5orf15, RP3-525L6.2, EIF3E,
SLC25A5P2, RP11-1099M24.7, RCHY1, RP11-709A23.2, CEP170, CTD-2015H6.2, MTA3, NRBF2P3, RPL15P18, NACAP7, FEM1B, ERC2, EEA1, ZBTB41, AQP8, IMPACT, AQP7P2, GPA33, RP11-163O19.10, NAA30, SGMS1, FEM1C, TH, REG4, LRRIQ4
